# shoulder mesenchyme

Organism: Mus musculus
Source: Alliance of Genome Resources curated wild-type expression
Aspect: anatomical structure

Genes expressed here (24):
- Acvr1 (activin A receptor, type 1): (TS20, RNA in situ) PMID:7577669
- Egfr (epidermal growth factor receptor): (TS23, RNA in situ) PMID:21267068
- Pax1 (paired box 1): (TS20, RNA in situ) PMID:7607069
- Pole2 (polymerase (DNA directed), epsilon 2 (p59 subunit)): (TS23, RNA in situ) PMID:21267068
- Pgam2 (phosphoglycerate mutase 2): (TS23, RNA in situ) PMID:21267068
- Thbd (thrombomodulin): (TS23, RNA in situ) PMID:21267068
- Pamr1 (peptidase domain containing associated with muscle regeneration 1): (TS23, RNA in situ) PMID:21267068
- Sox8 (SRY (sex determining region Y)-box 8): (TS23, RNA in situ) PMID:21267068
- Actc1 (actin, alpha, cardiac muscle 1): (TS22, RNA in situ) PMID:8223280
- Mmp14 (matrix metallopeptidase 14 (membrane-inserted)): (TS25, RNA in situ) PMID:9325265
- Rtn4 (reticulon 4): (TS23, RNA in situ) PMID:21267068
- Ca3 (carbonic anhydrase 3): (TS23, RNA in situ) PMID:21267068
- Rarg (retinoic acid receptor, gamma): (TS20, RNA in situ) PMID:2161730
- Pdgfc (platelet-derived growth factor, C polypeptide): (TS23, RNA in situ) PMID:21267068
- Col2a1 (collagen, type II, alpha 1): (TS20, RNA in situ) PMID:7607069
- Runx2 (runt related transcription factor 2): (TS20, RNA in situ) PMID:11969258
- Aldh1a3 (aldehyde dehydrogenase family 1, subfamily A3): (TS23, RNA in situ) PMID:21267068
- Trps1 (transcriptional repressor GATA binding 1): (TS20, RNA in situ) PMID:14516672
- Inhba (inhibin beta-A): (TS21, RNA in situ) PMID:7821227; (TS20, RNA in situ) PMID:7821227
- Atp6v1b1 (ATPase, H+ transporting, lysosomal V1 subunit B1): (TS23, RNA in situ) PMID:21267068
- Pitrm1 (pitrilysin metallepetidase 1): (TS20, RNA in situ) PMID:19877269
- Nxpe2 (neurexophilin and PC-esterase domain family, member 2): (TS23, RNA in situ) PMID:21267068
- Fgf6 (fibroblast growth factor 6): (TS22, RNA in situ) PMID:8223280
- Bin1 (bridging integrator 1): (TS20, RNA in situ) PMID:19633357

Further genes annotated to more specific terms (18):
- Htra1 (HtrA serine peptidase 1)
- Osmr (oncostatin M receptor)
- Fam110d (family with sequence similarity 110, member D)
- Matn1 (matrilin 1, cartilage matrix protein)
- Hoxd9 (homeobox D9)
- Stc1 (stanniocalcin 1)
- Gdf5 (growth differentiation factor 5)
- Ccz1 (CCZ1 vacuolar protein trafficking and biogenesis associated)
- Krtap13-20 (keratin associated protein 13-20)
- Tppp3 (tubulin polymerization-promoting protein family member 3)
- Egr1 (early growth response 1)
- Rtl3 (retrotransposon Gag like 3)
- Itgb1bp2 (integrin beta 1 binding protein 2)
- Scx (scleraxis scleraxis bHLH transcription factor)
- Dcx (doublecortin)
- Ryr1 (ryanodine receptor 1, skeletal muscle)
- 2310045N14Rik (RIKEN cDNA 2310045N14 gene)
- Gpc1 (glypican 1)

Identifier: EMAPA:17423
Parent terms: is a forelimb mesenchyme; part of shoulder
Child terms with annotated genes: shoulder joint primordium (13); shoulder rest of mesenchyme (11)
